Pathway: Tamoxifen Action Pathway
Species: Rattus norvegicus
Database: SMPDB, Enrichment Map gene sets
Identifier: SMP0000471
Note: members projected from human orthologs

Genes (9):
Cyp2b2 Cyp2d4 Cyp3a73 Esr1 Fmo1 Fmo3 Sult1a1 Ugt1a5 Ugt1a9
